GO term: phenylalanyl-tRNA aminoacylation
Species: Nakaseomyces glabratus CBS 138
Database: Gene Ontology annotations
Description: The process of coupling phenylalanine to phenylalanyl-tRNA, catalyzed by phenylalanyl-tRNA synthetase. The phenylalanyl-tRNA synthetase is a class-II synthetase. However, unlike other class II enzymes, The activated amino acid is transferred to the 2'-OH group of a phenylalanine-accepting tRNA. The 2'-O-aminoacyl-tRNA will ultimately migrate to the 3' position via transesterification.
Identifier: GO:0006432
Parent terms: is a tRNA aminoacylation for protein translation
Aspect: biological process
Evidence codes: IEA electronic annotation

Genes annotated directly (1):
- CAGL0H08602g: acts upstream of or within, IEA
